# Slc1a3

Organism: Mus musculus
Source: miEAA, miRTarBase mature

microRNAs (2):
mmu-miR-547-3p mmu-miR-129-5p
